L-428
Homo sapiens, Harmonizome dataset COSMIC Cell Line Gene Mutation Profiles

Set type: cell line
Association: gene-cell line associations by mutation of gene in cell line
Measurement: gene mutation by data aggregation

Genes (771):
AATF ABCA12 ABCA13 ABCA3 ABCB11 ABCB5 ABCC9 ABCF2 ACBD3 ACBD4 ACSF3 ACSM5 ACTB ADA ADAM29 ADAMTS14 ADAMTS2 ADAMTSL2 ADAMTSL5 ADCY1 ADCY4 ADGRE5 ADGRG4 ADGRL3 ADH7
ADIPOR2 ADRA2B AFF2 AGAP1 AGAP3 AHI1 AHNAK AKAP13 ALK ALMS1 ALOX15B ANAPC1 ANK2 ANK3 ANKFN1 ANKRD18A ANKRD24 ANKRD26 ANKRD45 ANKRD6 ANO4 AOAH AOX1 AP1G2 AP3D1
APPL1 APPL2 ARHGAP31 ARHGAP8 ARHGEF10 ARHGEF11 ARHGEF16 ARHGEF6 ARR3 ARRDC5 ASAP2 ASXL3 ATF3 ATF6B ATG7 ATP1B2 ATP8A2 ATP8B3 ATXN3 AVPR2 AXIN1 B2M B4GALNT3 B9D2 BARHL1
BCAM BCHE BCL2L1 BCL6 BCORL1 BDKRB1 BDP1 BHLHE40 BMI1 BMP4 BRF1 BSN BTG1 BUD13 C1R C2CD4A C2CD5 C8A CABLES1 CACNA1C CACUL1 CADPS2 CAMTA2 CAPN13 CAPRIN1
CASR CCDC117 CCDC175 CDHR1 CDK8 CDKN2AIP CDRT4 CELA3B CELF2 CELSR2 CEMIP CERCAM CHD8 CHD9 CHORDC1 CHRNB4 CHRND CIBAR2 CIITA CIT CLCA1 CLINT1 CLMN CLN5 CMKLR2
CNGA3 CNGB1 CNPPD1 CNTN4 COL14A1 COL24A1 COL5A1 COL6A5 COL7A1 COMMD8 COPB1 CPAMD8 CPNE8 CPS1 CRY1 CRYBB1 CRYGC CSMD3 CSRNP3 CTDSPL CUX1 CYFIP2 CYP2A7 CYP2A7P1 CYP2B6
DAAM1 DCP1A DDI2 DDX43 DENND2A DGKA DHRS4 DHX35 DHX36 DIP2C DMP1 DNAAF4 DNAH10 DNAH5 DNAH6 DNAI3 DNAJA3 DNAJC18 DNAJC21 DNAJC7 DNALI1 DOCK1 DOCK8 DPEP2 DPH1
DPY19L3 DSC3 DSEL DSG2 DUOX2 DYNC1I1 DYNC2H1 DYSF E2F8 ECI1 ECPAS EDIL3 EDN1 EDNRB EEF2K EGF EIF1AX ELAPOR2 ELAVL2 EMP2 ENGASE ENO4 EPAS1 EPB41L3 EPG5
EPHA4 EPHA6 EPHB6 EPS8L3 ERBIN ERVW-1 ESYT1 EXOC4 EXT2 EZH2 FAM162B FAM180A FAM90A1 FBLN2 FBN2 FBXL13 FBXO16 FBXO4 FEZ1 FGB FGFR2 FIG4 FILIP1L FIZ1 FLG
FMR1 FMR1NB FN1 FOSL2 FOXL1 FOXM1 FRMPD3 FSCN3 FSD2 GAA GALNT1 GALNT17 GALNT5 GALNT8 GBGT1 GC GCLC GCNA GIPC1 GIPC3 GLB1 GLG1 GLMN GLYATL1 GNAO1
GNAT1 GNPDA2 GOLGA4 GOLGB1 GORAB GPD2 GPR152 GPR155 GPR22 GPRASP3 GRAMD1A GRAMD2B GRIK5 GRIN2B GRIN3A GSTCD GTF2E1 GXYLT1 H1-1 H1-4 H2BW2 H6PD HDAC8 HEATR5A HELB
HELZ HELZ2 HEPHL1 HERC1 HIVEP3 HMCN1 HMOX2 HOXA5 HOXB2 HOXC12 HPX HRNR HSPG2 HYDIN IBSP IDO2 IFNL1 IFT140 IFT172 IFT22 IGF2BP1 IGLL5 IL1RAPL2 IL21R IL33
IL4I1 INA INHA INO80 INPP4A INSIG1 INSR INTS1 IQGAP2 IQSEC2 IRAG2 IRF4 IRF5 IRF8 ISY1 ITGAV ITIH3 ITPR1 IZUMO3 JAKMIP2 KAT6A KAT6B KAZN KCNH1 KCNJ12
KCNK17 KDELR2 KIAA0586 KIAA1671 KIF18B KIF2B KIFAP3 KLHL31 KLRC3 KMT2D KRT10-AS1 KRT24 KRT37 KRT86 KSR1 L3MBTL1 LAMA3 LAMB2 LAMC1 LAMC3 LDLRAP1 LEP LEPROTL1 LHCGR LIG4
LILRB2 LRFN5 LRRC7 LRRIQ1 LYST MAB21L3 MAGEA11 MAGEB18 MAGEB6 MAGEE1 MAGOHB MAP1A MAP2K5 MAP3K20 MAP3K9 MARCHF10 MARK1 MASTL MBD1 MCF2L MDN1 ME1 MED12L MED16 MEI1
MEX3C MGAT4A MGAT5 MIOX MKNK2 MKRN1 MKRN2 MMACHC MMP16 MMRN1 MOCOS MOXD1 MRPL51 MS4A7 MSN MTIF2 MTNR1B MUC16 MUC17 MUC4 MUCL3 MUM1 MYB MYBPC2 MYD88
MYH4 MYH7B MYO1C MYOM3 NBAS NBEAL1 NCKAP5L NCLN NCR1 NDST3 NEBL NEK5 NEXMIF NFE2 NFKBIA NGLY1 NIBAN1 NKAIN2 NKG7 NLRC5 NLRP1 NLRP13 NLRP2 NLRP9 NMI
NNT NOD1 NOL6 NOSTRIN NPAT NPR2 NPY1R NR1D2 NR1H4 NRBP1 NRXN3 NT5DC2 NUMBL NUP153 NUP155 NUP214 NXPE2 OBSCN OBSL1 OFCC1 OOEP OR10A2 OR10AD1 OR1A2 OR2T33
OR3A1 OR4D1 OR51F2 OR51J1 OR52N5 OR5D18 OR5K1 OR7A10 OR8U1 ORC6 OSBPL5 OTOG OTUD7A OXTR P2RY10 P2RY2 P4HTM PAK3 PARD3B PAX3 PAXIP1 PBX3 PCBP4 PCDH10 PCDH15
PCDHA12 PCDHA5 PCDHA6 PCDHA8 PCDHAC2 PCDHB7 PCDHGA1 PCDHGA3 PCGF5 PCLO PCSK5 PDIA4 PEX1 PFN1 PICALM PIGB PIK3C2G PIK3R2 PIM1 PIP5K1B PITPNM2 PKD1L1 PKD1L3 PKHD1 PKNOX1
PLAU PLCB1 PLCE1 PLCXD2 PLEKHG5 PLEKHH2 PLK1 PLP1 PLXNA2 PLXNA4 PLXNB3 PLXNC1 PNLIPRP3 POLA1 POM121 PPP1R12C PPP1R26 PPP2R3A PRDM16 PRDM2 PRDM5 PRKAG2 PRKCE PRPF38A PRPS1
PRPSAP2 PRR5-ARHGAP8 PRRC2A PSG8 PSG9 PSMD2 PSME4 PTCH2 PTGR2 PTPN1 PTPN13 PTPN23 PTPRF PYGM PZP RAB11FIP3 RAB44 RAB6B RAD51C RAMP2 RANBP2 RANBP3L RAPGEF1 RASA1 RBM12
RCC2 RCCD1 RELB REST REV1 RFX6 RHPN2 RICTOR RNF175 RNF212 RNF217 RNF43 RNPEPL1 RPL14 RPL22L1 RPTOR RRAGB RRBP1 RRM2B RSL1D1 RUSC2 RYR3 SANBR SAT2 SBNO1
SCN10A SCN1A SCN5A SDAD1 SDCCAG8 SEC14L4 SEC16A SEC63 SEL1L3 SEMA3C SFI1 SFMBT1 SGTA SH3BP4 SH3D19 SH3GLB1 SIDT2 SIGLEC8 SLC10A2 SLC11A1 SLC14A1 SLC15A2 SLC17A3 SLC22A15 SLC24A5
SLC26A8 SLC2A12 SLC30A4 SLC30A9 SLC35B2 SLC35F1 SLC35F4 SLC35G1 SLC39A11 SLC3A2 SLC4A7 SLC5A1 SLC6A14 SLC9A1 SLC9A2 SLC9A3 SLFN12 SLITRK2 SMARCA4 SMARCA5 SMG1 SMG6 SOCS1 SOCS4 SON
SORBS2 SORBS3 SORL1 SOX6 SP140 SPAG16 SPATA31A6 SPINK5 SPIRE1 SPIRE2 SPOCD1 SPOCK1 SPTA1 SRP68 SRPX2 SRRM2 SSTR3 STAG1 STC2 STMN4 STON1 STON1-GTF2A1L STRA6 STRIP2 STX10
SYT4 TACC3 TAP1 TAPBP TARS1 TAS2R1 TAS2R9 TBC1D10B TBC1D12 TBC1D8 TBC1D8B TCF7L2 TENM1 TENM2 TET1 TEX15 TFAP2D TG TLE2 TLL1 TLN2 TLR1 TMBIM4 TMEM129 TMEM131
TMEM132B TMEM170B TMEM25 TMPRSS7 TNFAIP1 TNFAIP3 TNFAIP6 TNFRSF11B TNR TNS1 TOGARAM1 TP53 TPGS2 TPTE TRAF6 TRAK2 TRIM15 TRIM26 TRIM3 TRIM58 TRIM60 TRMT1 TRMT2A TRPM4 TRPS1
TRPV4 TSHZ2 TTN TUBA1B TUBA8 TUBGCP6 TYK2 UBC UBP1 UBXN10 UFSP2 UGGT2 UGT2A1 UMOD UNC13A UNC13D UNC5B UNC79 UPB1 UROD USHBP1 USP43 USP44 UTRN VGF
VGLL1 VILL VPS13A VPS25 VSIG1 VSIG8 VWF WDR53 WIPF2 WNK1 WRN XAGE5 XPNPEP2 YDJC YIPF4 ZBTB7A ZC3H12B ZDHHC1 ZDHHC5 ZEB2 ZFC3H1 ZFHX4 ZMIZ2 ZMYM5 ZNF132
ZNF211 ZNF253 ZNF257 ZNF385B ZNF426 ZNF440 ZNF566 ZNF624 ZNF638 ZNF639 ZNF649 ZNF704 ZNF788P ZNF804B ZNF808 ZNF845 ZNF92 ZP1 ZRANB2 ZSCAN4 ZW10
